Relations of Homo sapiens HR in MSigDB transcription factor motif sets, through Pathway Commons

HR has its expression controlled by CRX; E2F1; EBF2; EGR1; FOXA1; FOXD1; FOXF2; FOXJ1; FOXO1; FOXO3; FOXO4; FOXQ1; GATA1; HNF1A; HNF4A; LEF1; MAZ; MEIS1; MTF1; MYB; MYOD1; NF1; PAX4; PAX8; PITX2.
HR has its expression controlled by PPARA; SP1; SPI1; SPZ1; TCF3; TFAP2A; TFAP2C; TFCP2; ZBTB14; ZEB1; ZIC2.